Chronic Ulcerative Colitis
Homo sapiens, Harmonizome dataset DisGeNET Gene-Disease Associations

Link: https://www.disgenet.org/browser/0/1/0/C2919828
Set type: disease
Association: gene-disease associations curated from genetic association studies
Measurement: genetic association by data aggregation from genome-wide association and other genetic association studies

Genes (39):
- ACAD8 (acyl-CoA dehydrogenase family member 8)
- ACCS (1-aminocyclopropane-1-carboxylate synthase homolog (inactive))
- ACSS2 (acyl-CoA synthetase short chain family member 2)
- APC (APC regulator of Wnt signaling pathway)
- ARSA (arylsulfatase A)
- B2M (beta-2-microglobulin)
- CA2 (carbonic anhydrase 2)
- CAT (catalase)
- CCDC6 (coiled-coil domain containing 6)
- CDKN2A (cyclin dependent kinase inhibitor 2A)
- CTNNB1 (catenin beta 1)
- ENPP2 (ectonucleotide pyrophosphatase/phosphodiesterase 2)
- EYA4 (EYA transcriptional coactivator and phosphatase 4)
- GORASP1 (golgi reassembly stacking protein 1)
- GSTK1 (glutathione S-transferase kappa 1)
- IL2 (interleukin 2)
- IL33 (interleukin 33)
- LPA (lipoprotein(a))
- MPZ (myelin protein zero)
- NQO1 (NAD(P)H quinone dehydrogenase 1)
- NR0B1 (nuclear receptor subfamily 0 group B member 1)
- PIK3CA (phosphatidylinositol-4,5-bisphosphate 3-kinase catalytic subunit alpha)
- PIK3CB (phosphatidylinositol-4,5-bisphosphate 3-kinase catalytic subunit beta)
- PIK3CD (phosphatidylinositol-4,5-bisphosphate 3-kinase catalytic subunit delta)
- PIK3CG (phosphatidylinositol-4,5-bisphosphate 3-kinase catalytic subunit gamma)
- PLA2G15 (phospholipase A2 group XV)
- PMP22 (peripheral myelin protein 22)
- POMC (proopiomelanocortin)
- RELA (RELA proto-oncogene, NF-kB subunit)
- SLC15A1 (solute carrier family 15 member 1)
- SLC25A19 (solute carrier family 25 member 19)
- SLC25A20 (solute carrier family 25 member 20)
- SLCO6A1 (solute carrier organic anion transporter family member 6A1)
- SMG1 (SMG1 nonsense mediated mRNA decay associated PI3K related kinase)
- SYT1 (synaptotagmin 1)
- TAC1 (tachykinin precursor 1)
- TACR1 (tachykinin receptor 1)
- TP53 (tumor protein p53)
- WNK1 (WNK lysine deficient protein kinase 1)
